Organism: Sus scrofa
Source: Gene Ontology annotations
Aspect: molecular function
Evidence codes: IEA electronic annotation

Genes annotated directly (2):
- BCKDHB: contributes to, IEA | enables, IEA
- BCKDHA: enables, IEA

GO term: branched-chain 2-oxo acid dehydrogenase activity
Catalysis of the reaction: N(6)-[(R)-lipoyl]-L-lysyl-[dihydrolipoyllysine-residue (2-methylpropanoyl)transferase] + 3-methyl-2-oxobutanoate + H+ = N(6)-[(R)-S(8)-2-methylpropanoyldihydrolipoyl]-L-lysyl-[dihydrolipoyllysine-residue (2-methylpropanoyl)transferase] + CO2. Also acts on 4-methyl-2-oxopentanoate and (S)-3-methyl-2-oxopentanoate, so that it acts on the 2-oxo acids that derive from the action of transaminases on valine, leucine and isoleucine.
Identifier: GO:0003863
Parent terms: is a oxidoreductase activity, acting on the aldehyde or oxo group of donors, disulfide as acceptor
